# positive regulation of viral transcription

Organism: Homo sapiens
Source: Gene Ontology annotations
Aspect: biological process
Evidence codes: IDA direct assay

Any process that activates or increases the frequency, rate or extent of viral transcription.

Genes annotated directly (3):
- DHX9 (DExH-box helicase 9): involved in, IDA PMID:11096080
- MDFIC (MyoD family inhibitor domain containing): involved in, IDA PMID:10671520
- RSF1 (remodeling and spacing factor 1): involved in, IDA PMID:11788598

Identifier: GO:0050434
Synonyms: up regulation of viral transcription; up-regulation of viral transcription; upregulation of viral transcription
Parent terms: is a regulation of viral transcription; is a positive regulation of viral process
Regulates: positively regulates viral transcription
